zfp36l1
Homo sapiens, Harmonizome dataset GeneRIF Biological Term Annotations

ZFP36 ring finger protein-like 1. This gene is a member of the TIS11 family of early response genes, which are induced by various agonists such as the phorbol ester TPA and the polypeptide mitogen EGF. This gene is well conserved across species and has a promoter that contains motifs seen in other early-response genes. The encoded protein contains a distinguishing putative zinc finger domain with a repeating cys-his motif. This putative nuclear transcription factor most likely functions in regulating the response to growth factors. Alternatively spliced transcript variants encoding different isoforms have been found for this gene. [provided by RefSeq, Sep 2011] (NCBI Entrez Gene Database, 677)

Set type: biological term
Association: gene-biological term associations from literature-supported statements describing functions of genes
Measurement: association by literature curation

Genes (10):
BACH2, BCL2, CD34, HNF1B, PTGER4, STAT5B, VEGFA, ZFP36, ZFP36L1, ZFP36L2
